Organism: Schizosaccharomyces pombe
Source: PomBase single-locus phenotype annotations

Genes whose perturbation gives this phenotype (2):
- pim1 (RCC1 family Ran GEF): pim1-46 (unknown, Not assayed or wild type, microscopy) PMID:7877997; pim1-d1 (unknown, Not assayed or wild type, microscopy) PMID:7877997
- sec9 (protein transport protein): sec9-L228P (amino_acid_mutation, Not assayed or wild type, microscopy) PMID:16272747

Phenotype: abnormal cell cycle arrest in mitotic telophase
A cellular process phenotype in which progression through the mitotic cell cycle is arrested in telophase under conditions where arrest does not normally occur.
Identifier: FYPO:0000622
Synonyms: abnormal cell cycle arrest in mitotic telophase during vegetative growth; abnormal cell cycle arrest in telophase during mitotic cell cycle; abnormal mitotic cell cycle arrest in telophase
Parent terms: is a abnormal cell cycle arrest in mitotic M phase
